regulation of ventricular cardiac muscle cell membrane repolarization (GO:0060307)
Homo sapiens, miEAA, GO Annotations mature

microRNAs (1):
- hsa-miR-133a-3p
